# alcohol dehydrogenase (NADP+) activity

Organism: Homo sapiens
Source: Gene Ontology annotations
Aspect: molecular function
Evidence codes: EXP inferred from experiment; IBA biological aspect of ancestor; IDA direct assay; IEA electronic annotation; ISS sequence or structural similarity; TAS traceable author statement

Catalysis of the reaction: an alcohol + NADP+ = an aldehyde or ketone + NADPH + H+.

Genes annotated directly (16):
- KCNAB1 (potassium voltage-gated channel subfamily A regulatory beta subunit 1): enables, ISS; IBA; IEA
- DHRSX (dehydrogenase/reductase X-linked): enables, EXP PMID:38821050; IEA
- CBR1 (carbonyl reductase 1): enables, EXP PMID:7005231; IEA
- AKR1A1 (aldo-keto reductase family 1 member A1): enables, EXP PMID:10510318; TAS; IEA
- SPR (sepiapterin reductase): enables, TAS PMID:1883349
- KCNAB3 (potassium voltage-gated channel subfamily A regulatory beta subunit 3): enables, IBA
- MIOX (myo-inositol oxygenase): enables, TAS PMID:10944187; ISS; IEA
- AKR7A3 (aldo-keto reductase family 7 member A3): enables, TAS PMID:10383892; IDA PMID:18416522; IEA; IBA
- AKR7A2 (aldo-keto reductase family 7 member A2): enables, IBA; IEA
- AKR1C1 (aldo-keto reductase family 1 member C1): enables, TAS PMID:7789999; TAS; IEA
- AKR1B10 (aldo-keto reductase family 1 member B10): enables, IDA PMID:19013440; TAS PMID:9565553; TAS; IEA
- AKR1C4 (aldo-keto reductase family 1 member C4): enables, TAS PMID:7650035; TAS; IEA
- AKR1D1 (aldo-keto reductase family 1 member D1): enables, TAS; IEA
- AKR1C3 (aldo-keto reductase family 1 member C3): enables, IDA PMID:9792917; TAS; IEA
- KCNAB2 (potassium voltage-gated channel subfamily A regulatory beta subunit 2): enables, ISS; IBA; IEA
- AKR7L (aldo-keto reductase family 7 like (gene/pseudogene)): enables, IBA; IEA

Genes annotated directly: enables, IEA (8):
- AKR1B1 (aldo-keto reductase family 1 member B)
- AKR1B15 (aldo-keto reductase family 1 member B15)
- AKR1C2 (aldo-keto reductase family 1 member C2)
- AKR1C8 (aldo-keto reductase family 1 member C8)
- CBR3 (carbonyl reductase 3)
- RDH11 (retinol dehydrogenase 11)
- RDH12 (retinol dehydrogenase 12)
- RDH14 (retinol dehydrogenase 14)

Further genes annotated to more specific terms (15):
- ADH4 (alcohol dehydrogenase 4 (class II), pi polypeptide)
- AKR1E2 (aldo-keto reductase family 1 member E2)
- DCXR (dicarbonyl and L-xylulose reductase)
- DHRS1 (dehydrogenase/reductase 1)
- DHRS2 (dehydrogenase/reductase 2)
- DHRS3 (dehydrogenase/reductase 3)
- DHRS4 (dehydrogenase/reductase 4)
- DHRS4L1 (dehydrogenase/reductase 4 like 1 (pseudogene))
- DHRS4L2 (dehydrogenase/reductase 4 like 2)
- DHRS7 (dehydrogenase/reductase 7)
- H6PD (hexose-6-phosphate dehydrogenase/glucose 1-dehydrogenase)
- HSD11B1 (hydroxysteroid 11-beta dehydrogenase 1)
- RDH10 (retinol dehydrogenase 10)
- RDH13 (retinol dehydrogenase 13)
- RDH8 (retinol dehydrogenase 8)

Identifier: GO:0008106
Synonyms: alcohol:NADP dehydrogenase activity; aldehyde reductase (NADPH) activity; NADP-aldehyde reductase activity
Parent terms: is a alcohol dehydrogenase [NAD(P)+] activity
Child terms with annotated genes: aldose reductase (NADPH) activity (12); carbonyl reductase (NADPH) activity (15); all-trans-retinol dehydrogenase (NADP+) activity (13); 11-cis-retinol dehydrogenase (NADP+) activity (3)
